Organism: Homo sapiens
Source: Enrichr library UK Biobank GWAS v1
Set type: genes mapped to variants associated with a trait
Resource: https://www.ukbiobank.ac.uk/tag/gwas/

Genes (11):
- CADM2 (cell adhesion molecule 2)
- CELF4 (CUGBP Elav-like family member 4)
- COL11A2 (collagen type XI alpha 2 chain)
- DCAF5 (DDB1 and CUL4 associated factor 5)
- GRM4 (glutamate metabotropic receptor 4)
- H1-6 (H1.6 linker histone, cluster member)
- LEF1 (lymphoid enhancer binding factor 1)
- SALL3 (spalt like transcription factor 3)
- SEMA7A (semaphorin 7A (JohnMiltonHagen blood group))
- VSTM5 (V-set and transmembrane domain containing 5)
- WDR36 (WD repeat domain 36)

Gene set: Leisure/social sports club or gym 6160 1
